CSNK1G1 (casein kinase 1 gamma 1)
Homo sapiens, KEA3, PhosD.All library

Content: substrates predicted by PhosD

Predicted substrates (39):
AKT1, APBA2, BARD1, BCL3, BTK, CUL2, DAB2, EHMT1, FOXG1, H1-2, IRF1, IRF2, IRF3, IRF8, IRF9, IRS4, LRP6, LRRK2, MST1R, MTPN, NFKB1, NFKB2, NFKBIA, NFKBIB, NFKBIE,
NOTCH1, PDGFRB, PPP1R13L, PSMD10, REL, RELA, RELB, RIOK2, STAT1, STAT3, STAT6, TGM2, TP53BP2, TP63
